Organism: Homo sapiens
Source: ChEA3 tissue library, skin
Content: genes co-expressed with the factor in samples of this tissue

Co-expressed genes (300):
PIAS2, TPH1, KCNMB1, LRRC74B, CRPPA, GPALPP1, ZNF70, ZNF716, EFCAB11, HACE1, ZNF506, RP11-44F14.1, NPFFR1, GLB1L3, ZBTB8B, AC073065.3, CNR2, SLC9A4, ZNF26, FAM221A, NKAP, ABHD18, ZNF891, ZDHHC15, ZFP14,
XKR4, PAK3, SAG, ZNF320, SSTR2, NEK5, ZNF527, ZBTB25, RP11-15G8.1, RIMS2, RIC3, STK31, CNDP1, PCDHB1, PGBD4, C2orf92, ZNF431, ZNF268, SKIDA1, RAB2B, ZNG1E, CYP1A2, RPS6KA5, NUGGC, CCNB3P1,
MOGAT3, MOBP, FFAR2, ZNF397, KLHL33, TIAL1, ASGR1, KB-1980E6.2, MGAT4C, CARD8, TFAP4, RP5-994D16.11, CA5A, PCDHB9, RORB, PDZD7, RSKR, PLEKHA3, GPLD1, MS4A10, ZNF208, LINC02210, HNRNPA1P54, LRIG2, ATP6V0A2,
RP11-307A17.2, KLLN, RP11-680E19.1, RP11-617J18.1, PDE11A, RP11-111M22.2, RP5-1000K24.2, PLCE1, TRIM72, IDO2, HIF3A, SLITRK4, RP11-484L7.1, TRIM73, LYRM7, BKGD, SCAI, ADH4, MS4A2, SLC29A4, CTD-2206N4.4, ZNF774, SLC25A16, RP11-551L14.4, NOL4,
GDPGP1, RPLP0P2, GEMIN6, SPATA6L, BCORP1, RP1-296G17.3, ZNF713, UNC13C, PGGT1B, FAM153B, C16orf54, CFAP92, KIR3DX1, SENP7, CHST5, USHBP1, DRAXIN, ZNF483, LLNLF-187D8.1, WDR31, CHRNA7, MEIOC, EIF4E, SLC2A4, ERCC4,
ZNF738, PLEKHD1, TRIM58, LGI1, ZNF383, ZNF677, ZNF101, ZNF554, CEP43, SPP2, DDX25, ZNF829, ANKS4B, ZC3H8, OCLN, RAD51C, RPP14, RBM22P2, CATSPER2, TMC2, CACNA1A, GABPB2, ZNF492, CCL28, EYS,
CCDC122, FAM153A, KCNV1, GTF2IP7, TFDP2, RP1-34L19.1, ZBTB8A, MARVELD3, CLNK, ZNF570, ACBD7, LANCL3, C3orf62, NOVA1, TCEANC, RNF125, HDIP1, RP11-113I24.1, MCF2L2, PTGES3L, ATF7IP2, ZNF772, CTD-2245F17.3, GTPBP10, AS3MT,
ZDHHC21, FMR1, NHLRC2, TMEM213, ASB4, PSMG4, LINC02898, CDC42SE2, KIAA1210, PPIG, ZNF345, TLCD2, SLFN12L, FFAR4, ZNG1F, SEH1L, ANKRD36BP2, SPIRE2, CCDC38, CDKL5, DDX52, OR7D2, THUMPD1, TCF23, ZNF626,
SPATA21, SLC60A2, REST, ODF2L, TNFRSF13C, RP11-473P24.2, CD47, RBM43, C10orf67, TM2D1, SLC35E3, MANSC1, PDGFA, CDC20B, RP11-354K4.1, CHST6, HTN1, TOGARAM2, AP4S1, OLAH, ABO, LDHAL6CP, PAK5, FAM178B, MRPS17P1,
CTCFL, NOL9, PCNX2, ACTR3B, LRRC57, ATP1B2, MORN3, HYCC2, EXOSC6, ZNF599, SNAPC3, NME7, RNASEH2B, TMEM106B, OR11A1, SV2C, IYD, RP11-503N18.5, RUNDC3A, ZSCAN5A, RP11-749H20.3, USP8, PGM5P2, ASTN2, PUS7L,
THAP5, FLVCR1, ZNF714, ZNF99, FAM186A, CTC-281F24.3, ARHGEF26, GPR83, ZNF556, HCAR1, ARHGAP15, AK7, ZNF660, SMIM14, GRAMD4P3, SHPRH, ZNF793, ZNF665, ZNF681, SLC35A3, SLC71A3P, AGXT, HTRA4, RSBN1L, ACSM2B,
MIR9-1HG, CDH7, TECRL, CLPX, CNOT2, RPGRIP1, FILIP1, PCDH17, NCMAP, XRCC2, ALG14, SLC13A5, ZNF382, COL28A1, RP11-153M7.3, CTB-134H23.3, DEFB108E, UVSSA, BTNL9, CCDC158, SIRT5, PPP5D1P, ETFBKMT, C5AR2, ZNF850

Transcription factor: ZNF100 (zinc finger protein 100)
